# positive regulation of viral budding via host ESCRT complex

Organism: Mus musculus
Source: Gene Ontology annotations
Aspect: biological process
Evidence codes: IEA electronic annotation; ISO sequence orthology

Any process that activates or increases the frequency, rate or extent of viral budding via host ESCRT complex.

Genes annotated directly (3):
- Vps37b (vacuolar protein sorting 37B): involved in, IEA; ISO
- Tsg101 (tumor susceptibility gene 101): involved in, IEA; ISO
- Vps4a (vacuolar protein sorting 4A): involved in, IEA; ISO

Identifier: GO:1903774
Synonyms: up regulation of viral budding via host ESCRT complex; up-regulation of viral budding via host ESCRT complex; upregulation of viral budding via host ESCRT complex
Parent terms: is a regulation of viral budding via host ESCRT complex; is a positive regulation of viral life cycle
Regulates: positively regulates viral budding via host ESCRT complex
